# NLK (nemo like kinase)

Organism: Homo sapiens
Source: KEA3, ARCHS4.coexp library
Content: genes co-expressed with the kinase across public RNA-seq samples

Co-expressed genes (300):
SEPTIN4, CADM3, DCLK1, SYT2, KIF1B, RIMS4, GRM5, NCDN, FAM163B, KCNC2, RAPGEF5, PPP3R1, CPNE5, PREPL, DNM1, KCTD16, CALM1, SPTAN1, STMN3, HIPK2, ATP8A2, NPTX1, OPCML, MTPN, DIRAS2,
AK5, ATRNL1, KIF3C, STX1B, SCN2A, YWHAG, SEPTIN3, SCRN1, KCNB1, INPP5F, ARNT2, RAB27B, CACNG3, ASPNAT, RASGRF2, PNMA8A, KNDC1, XK, MGAT5B, AKT3, ST8SIA3, PRKCB, SLC6A17, TTBK1, UNC5A,
SAMD14, KIAA1549L, ADGRL1, FAM168A, GABARAPL1, RAB6B, CDK14, PPP2R2C, B3GAT1, JPH4, MADD, MTURN, PACSIN1, ATP9A, GABRD, SRCIN1, RAB3A, GRIN2A, EPB41L1, HPCAL4, ADAM11, CLASP2, GABRA4, PRRT2, KALRN,
KIF2A, CNTNAP1, PLCB1, APP, SH3BGRL2, SCN2B, NAPB, CIT, FRMPD4, ADAM23, MAPK8IP1, CDK5R1, CAMK2A, SCAMP5, MFAP3L, LINGO1, JPH3, CABP1, GNAO1, VSNL1, CALM3, MAPRE3, KCNQ5, DLG4, KBTBD11,
RGS7BP, FBXL16, KIAA0513, ITGB3, CHD5, IQSEC3, SPTBN4, CSMD1, KCNJ9, CAMKK1, RUNDC3A, MAPK8IP2, TTBK2, GP1BA, GRIN2B, RIMS3, PRKACB, PNMA2, RASGRF1, GUCY1B1, NGEF, FAIM2, KCNJ4, MYCBP2, CTNND2,
SNN, GPR158, CLSTN1, SCN3B, PSD, KCNA1, PAFAH1B1, PKP4, NPTXR, ATP1A3, TPPP, LONRF2, IDS, CREG2, SYN1, KIF5A, KIF1A, GRIN1, ARHGEF9, MAPK10, SMIM10L2A, MBP, GAS7, BRSK1, NYAP1,
UNC13A, CNKSR2, MOBP, SNAP91, LGI3, MAP1A, RPH3A, PPP3CB, NRXN2, SYP, MGAT3, DYRK1A, CADM2, MYO5A, RNF11, PITPNM3, SNCB, CHN1, ATP8A1, NAP1L2, GABBR2, DLG2, STXBP1, SYN2, ADGRB2,
OR51K1P, PSD3, SPTBN1, SV2B, PNMA8B, HECTD4, CDK5R2, ANK2, KCNA2, CACNG7, ATP2B3, VAMP2, DOCK3, PHYHIP, NRGN, CLIP3, TMOD2, GABRG2, TRIM2, DYNLL2, HBBP1, RGS6, CLCN4, DDN, MPPED1,
SLC8A2, ZNF365, ARHGAP21, RIMS1, GSK3B, SLC17A7, ANKRD24, DNAH8, TMEM59L, ADAM22, SMIM10L2B, ADCY1, RBFOX1, PDZD4, CHST1, DOK6, NCS1, YWHAH, FAM131B, NPTN, PRKAR1B, ARHGEF12, AKAP11, DNM3, RTN4,
BLTP1, DLGAP1, PPFIA3, NDRG4, SH3GL2, CA11, OR51A10P, PRKCG, ARHGAP35, CEND1, ATP6V0A1, ARF3, CPLX2, PIANP, RAPGEF4, SCN8A, SYT1, AGAP1, SYNGAP1, SHC3, CAMKK2, SV2A, SNAP25, PDE2A, SYNGR1,
RAB3C, BCL2L2, PEX5L, WDFY3, LYNX1, WASF3, CLSTN3, NSF, SLC12A5, NMNAT2, CAMK2B, DIRAS1, GABRB2, RTN3, PI4KA, TAOK1, PIP4K2B, PPFIA4, PRKAR2B, KCNT1, CHRM1, STXBP5, SEPTIN5, FBXO41, DNAJC6,
TMEM151B, SNPH, GDI1, KCNQ2, MAPT, OPA1, SULT4A1, SCN1B, OLFM1, SYNJ1, SPTBN2, BSN, HSPA12A, GABBR1, KCNS2, KIF5C, CPLX1, APBA1, ARHGAP32, ATP2B2, CAMK2N1, BRSK2, KCNS1, PHF24, MAP2
